Organism: Homo sapiens
Source: ChEA3 tissue library, all tissues
Content: genes co-expressed with the factor in samples of this tissue

Co-expressed genes (300):
CKM, MYOZ1, DHRS7C, TRDN, TCAP, PYGM, SLN, TNNT1, TRIM54, CASQ1, MB, KLHL38, ATP2A1, MYBPC2, TMOD4, TXLNB, PERM1, MYLK2, FHL3, ANKRD23, AMPD1, C10orf71, FITM1, MYPN, CACNA1S,
COX6A2, SCN4A, ASB10, SYPL2, TNNI2, ACTA1, OBSCN, MYBPC1, PACSIN3, MYOT, PEBP4, SMCO1, SMTNL1, MYF6, ENO3, RPL3L, PGAM2, ADSS1, COQ8A, MYH2, LMOD2, TNNT3, RYR1, FYCO1, PPDPFL,
CA3, NRAP, TNNC2, SGCA, MYADML2, SMTNL2, TNNC1, UCP3, XIRP2, KLHL41, LRRC14B, MYOM2, NT5C1A, STAC3, STYXL2, SVIL, PDLIM3, JPH2, PLPP7, FBP2, CORO6, ACTN2, ASB2, SRL, CMYA5,
MYL1, PPP1R3A, LDB3, DCAF6, HJV, CKMT2, LRRC39, ACTN3, DUSP13B, PGM1, TMEM38A, CACNG1, APOBEC2, KIF1C, KLHL40, TMEM52, RP11-766F14.2, TPM2, USP13, PROB1, ANKRD2, PPP1R3C, MYOM1, SGCG, MFN2,
MYH1, CLIC5, SH3BGR, ALPK3, NEB, HSPB6, VGLL2, MACROD1, FHL1, RPL7P3, SHISA4, KCNJ12, MYOZ3, DES, OGDH, PHKA1, PRKAG3, MYO18A, FBXO40, CSRP3, AGL, MYOM3, RAD23A, SYNPO, TRIM63,
GMPR, ART1, FOXO4, TCEA3, JPH1, MYH7, SMYD1, MYL3, OPTN, DUSP29, PTP4A3, EHBP1L1, ATP2A2, GYS1, CLCN1, YIPF7, BIN1, SEMA6C, ADIPOR1, RBM24, RNF10, PABPC4, UNC45B, SMPX, ABRA,
NFE2L1, CTDNEP1, CAND2, RBM38, ESRRA, CALML6, AC013461.1, ADPRHL1, HSPB8, MYO18B, CARM1, HRC, MAF1, LRRC20, LRRC2, TACC2, ASB5, DVL1, WDTC1, TRIP10, HHATL, SPEG, SNTA1, CAVIN4, PRKACA,
FLII, GYPC, ZNF865, ASB15, PPTC7, NMRK2, DYRK1B, PFKFB1, MKNK2, MAPKAPK2, XIRP1, FXYD1, SYNM, KLHL31, SLC25A4, FBXO7, CLUH, MYL2, GSPT1, FHOD1, SLC25A39, HSPB7, SYNPO2L, MAPKAPK3, CH17-472G23.4,
COX7A1, ALAS2, GAMT, MSS51, ART3, KIF13A, TTN, SPTB, ASB11, MYL11, DCAF12, YBX1, CDC34, RNF123, RRAD, TNNI1, FKBP8, DNASE1L1, GPD1L, LDHD, RTN2, BCL2L1, STRADB, BTBD1, ANK1,
DYSF, CLTCL1, ZBTB47, HSPB2-C11orf52, PFKM, PDE4DIP, RXRA, OR2W3, CCDC69, S100A1, UBXN6, ZNF768, RP11-451G4.2, ASCC2, ANXA11, STBD1, HNRNPUL1, DLST, TEAD4, MUSTN1, MARCHF8, SRPK3, MEF2D, R3HDM4, MAP2K3,
WNK1, HOXC10, MIMS2, UPF1, UBE2M, POPDC3, MAPK12, KLHL21, MYOZ2, FBXO32, CACNG6, FLNC, CAST, RILP, BAG1, KBTBD12, SLC41A1, ACADVL, FABP3, LMCD1, ACO2, STK11, STK40, SZRD1, USP19,
IRF2BP1, MED25, HNRNPL, PPP1R3B, TFDP1, SART1, ZNF598, PADI2, CYB5R1, RHOQ, MKRN1, SLC25A37, NOP9, PPP1R27, AKT1S1, ILRUN, FHIP1A, PCBP1, EIF3B, DNM2, BAG6, NELFB, EIF4G1, DDIT4L, ACHE

Transcription factor: YBX3 (Y-box binding protein 3)
